Organism: Rattus norvegicus
Source: Alliance of Genome Resources disease annotations
Evidence codes: IEA electronic annotation

Associated genes (1):
- Bmpr1a (bone morphogenetic protein receptor type 1A): implicated via orthology, IEA based on BMPR1A (Hsa)

Disease: hereditary mixed polyposis syndrome 2
A hereditary mixed polyposis syndrome that has material basis in heterozygous mutation in the BMPR1A gene on chromosome 10q23.2.
Identifier: DOID:0111686
Synonyms: HMPS2
Parent terms: is a autosomal dominant disease; is a hereditary mixed polyposis syndrome
